Organism: Rattus norvegicus
Source: Gene Ontology annotations
Aspect: biological process
Evidence codes: IEA electronic annotation; IEP expression pattern; ISO sequence orthology

Genes annotated directly (1):
- Sct (secretin): involved in, IEP PMID:1711228

Genes annotated directly: involved in, ISO (4):
- Pcsk5 (proprotein convertase subtilisin/kexin type 5)
- Rarb (retinoic acid receptor, beta)
- Stra6 (signaling receptor and transporter of retinol STRA6)
- Tgfb2 (transforming growth factor, beta 2)

Genes annotated directly: acts upstream of or within, ISO (9):
Ada, Aldh1a2, Fgf10, Fgf9, Foxf1, Foxf2, Gli2, Gli3, Myb

Genes annotated directly: involved in, IEA; ISO (4):
- Tnf (tumor necrosis factor)
- Rarres2 (retinoic acid receptor responder 2)
- Sall1 (spalt-like transcription factor 1)
- Pkdcc (protein kinase domain containing, cytoplasmic)

Further genes annotated to more specific terms (18):
Shox2, Pdgfra, Tcf21, Nipbl, Ihh, Tcf7, Gata4, Sox11, Six2, Hnf1b, Shh, Ovol2, Id2, Tcf7l2, Pitx2, Vps52, Fgfr2, Hlx

GO term: embryonic digestive tract development
The process whose specific outcome is the progression of the gut over time, from its formation to the mature structure during embryonic development. The gut is the region of the digestive tract extending from the beginning of the intestines to the anus.
Identifier: GO:0048566
Parent terms: is a digestive tract development; is a embryonic organ development
Child terms with annotated genes: embryonic digestive tract morphogenesis (20); embryonic ectodermal digestive tract development (2)
